Structure: hyp7
Species: Caenorhabditis elegans
Database: WormBase anatomy annotations
Description: Postembryonic large hypodermal syncytium
Identifier: WBbt:0004271
Parent terms: is a hyp7 precursor cell

Genes expressed here (1):
- elt-1 (GATA-type domain-containing protein;Transcription factor elt-1): WBPaper00053295
